genes differentially regulated
Homo sapiens, Enrichr library Enrichr Users Contributed Lists 2020

Set type: gene lists contributed by users
Resource: https://maayanlab.cloud/Enrichr

Genes (31):
CCL5, CLDN1, CMTR1, CTSW, CXCL10, DCP2, DDX4, ERAP1, FGF21, HERC6, IFI44L, IFIT1, IFIT1B, IFIT3, IL18, IRF7, ISG15, KANK3, LIPG, MX1, MX2, OAS3, PHACTR3, RNF157, SPATS2L,
SYTL5, TAP1, TOR3A, USP18, USP41P, XAF1
